# ATF1 (activating transcription factor 1)

Organism: Homo sapiens
Source: ChEA3 tissue library, skin
Content: genes co-expressed with the factor in samples of this tissue

Co-expressed genes (300):
CCDC152, PHYHIPL, RAB1A, TRA2A, CLINT1, NPTN, CLDN8, PPP4R3A, CH507-9B2.9, RAB14, RAB6A, PDCD4, PCMTD1, TSPAN13, ZC2HC1A, OTUD1, GATM, NAP1L2, VBP1, NDUFA5, CTD-2290C23.1, CD9, SPAG16, RP11-569G9.7, NPY1R,
MAT2B, USP6, CDC37L1, YTHDC1, ID4, LRRC1, GIPC2, ZFAND6, RP11-35D5.4, MEAF6, ARHGEF35, HIPK1, SMNDC1, SIAH1, AP1AR, XK, ZNF273, MRFAP1L1, MAP4K5, RALA, RIOX2, PRRC1, PCDHB4, ANKRD46, PANK1,
NACA4P, PLEKHF2, ZRANB2, YTHDF2, TMPRSS11GP, PAQR3, PPP1R2, CNTD1, BTC, ZBTB18, CDX4, CTD-2287O16.1, H3-3A, POLR2M, TTC32, MMD, GCH1, UBE2E2, TFAP2C, LSM14A, CA13, PREPL, CLPX, REST, CUL4A,
SMIM13, TMEM9B, RWDD4, C2orf69, TMED2, RERGL, CMPK1, CLDND1, TNFRSF13C, RPL36AP43, COIL, TUSC1, C11orf71, TRIT1, CPEB3, MYLK4, KIF21A, ZNF677, BCL11B, KLF5, RNF149, PPP6C, PSMD5, CLCN3, OARD1,
P2RY1, CD1A, PPM1B, NAB1, VPS26A, EEF1AKMT2, OR7E28P, KLRF2, EIF4E, CD1E, ANKRD62P1, NDFIP2, CPEB2, C5orf15, AADACL2, RPL23, ARL6IP6, CLDN16, HNRNPH1, ZBTB6, ANGPTL5, GNAI1, MOB1B, UNC5CL, ACADL,
GABARAPL2, SRSF2, MKRN1, GLCCI1, CDC42SE2, PRKAA1, ARGLU1, RAB28, IKZF5, GLTP, TOB2, CARNMT1, OTUD7A, AC025335.1, FAM135A, KLRA1P, H3-3B, FOXQ1, RUNDC3B, WIF1, AXIN2, UBE2B, FAM204A, TRAPPC6B, GTF2A1,
C1orf56, RAB40B, FBXW7, STXBP3, FBXO3, KMT2E, SLC19A2, PPP1R14C, CHPT1, TMEM168, TIFA, SEH1L, RTN1, YTHDF1, IER3IP1, LEPR, FAM153A, SNX16, CNOT6, CCL15-CCL14, UBE2D1, SRGAP2C, ZNF548, MAF, NHLH2,
GOLPH3, NACA3P, MBIP, RALYL, ACBD3, SLC22A3, NADK2, GHITM, PI4K2B, MTMR11, MTHFD2L, GJA1, SS18L1, PPP3CB, RMND5A, HAL, TMEM100, SLC22A5, GALNT1, FAM76B, CLEC2A, MBTD1, GPBP1L1, TSPAN8, MYO6,
GCA, RP11-452N17.1, TSNAX, VPS36, FDX1, ATP1B1, ABI1, ARHGAP12, HESX1, SMIM14, IPMK, RAD23B, LRIT2, LRRC75A, REEP1, P2RY14, GTF2IP1, SH3BP2, LDLRAD3, SRRM1, GRIP1, MPP7, STK24, PCDHB10, CHMP5,
PEX11B, IL33, SGPP1, MTND5P26, AFTPH, MBNL2, MYB, OBI1, AL928654.7, DENR, IMPACT, ITM2A, EGLN1, NMNAT3, FZD6, LAPTM4A, ADSS2, ZBTB43, ENDOU, PTMA, CLCN4, RMI1, ZPR1, KCTD6, RP11-511I11.1,
ZNF550, AC109829.1, RNF11, RAB10, PSG2, SLC49A4, CILK1, SUMO2, BCAP29, MTATP6P26, LMBRD1, PM20D2, CTD-2104P17.1, WNT16, RP1-278E11.3, PARD6B, HEY2, SPIN4, C1orf210, GAS1, SULT1E1, NEBL, TUFT1, SH3D19, RAB3D,
N4BP2L1, PRIMPOL, YTHDC2, NMU, FAM153B, KDM2B, GAL3ST4, SLC28A3, YPEL2, PLEKHA1, ANKRD13C, SNIP1, C10orf88, GRHL2, AP3S1, MYRFL, EAF1, GLB1L3, HECA, PPP2R5E, CAPZA3, MAL2, DLG5, NUDT4, CAAP1
